microRNA set: negative regulation of MAPK cascade (GO:0043409)
Species: Rattus norvegicus
Database: miEAA, GO Annotations indirect mature

microRNAs (2):
rno-miR-320-3p, rno-miR-378a-3p
